protein tyrosine kinase activator activity
Mus musculus, Gene Ontology annotations

Increases the activity of a protein tyrosine kinase, an enzyme which phosphorylates a tyrosyl phenolic group on a protein.

Identifier: GO:0030296
Parent terms: is a protein kinase activator activity
Child terms with annotated genes: transmembrane receptor protein tyrosine kinase activator activity (17); receptor signaling protein tyrosine kinase activator activity (5)
Aspect: molecular function
Evidence codes: IBA biological aspect of ancestor; IDA direct assay; IEA electronic annotation; IGI genetic interaction; IMP mutant phenotype; ISO sequence orthology; ISS sequence or structural similarity

Genes annotated directly (12):
- Htr2a (5-hydroxytryptamine (serotonin) receptor 2A): enables, IMP (occurs in skeletal muscle tissue; has input Pfkm) PMID:17720578
- Pim1 (Pim1, proto-oncogene, serine/threonine kinase): enables, ISO
- Egfr (epidermal growth factor receptor): enables, IEA
- Afap1l2 (actin filament associated protein 1-like 2): enables, IBA; IEA; ISO
- Ercc6 (excision repair cross-complementing rodent repair deficiency, complementation group 6): enables, ISO; IEA
- Abi1 (abl interactor 1): enables, IDA PMID:12672821
- Nrg1 (neuregulin 1): enables, IBA; ISO
- Cd24a (CD24a antigen): enables, ISS; IBA; IEA; ISO; 1 more
- Grm5 (glutamate receptor, metabotropic 5): enables, IGI with ComplexPortal:CPX-1134 (has input Fyn; occurs in cerebral cortex neuron) PMID:24012003; ISO; IEA
- Ghr (growth hormone receptor): enables, ISO
- Il6st (interleukin 6 signal transducer): enables, ISO
- Ghrl (ghrelin): enables, ISS; IEA; ISO

Genes annotated directly: enables, IEA; ISO (4):
Prkcd, Pak2, Stap1, Erbb3

Further genes annotated to more specific terms (19):
- Ereg (epiregulin)
- Areg (amphiregulin)
- Alkal2 (ALK and LTK ligand 2)
- Ngf (nerve growth factor)
- Egf (epidermal growth factor)
- Grem1 (gremlin 1, DAN family BMP antagonist)
- Ccl5 (C-C motif chemokine ligand 5)
- Agrn (agrin)
- Dgkq (diacylglycerol kinase, theta)
- Angpt4 (angiopoietin 4)
- Alkal1 (ALK and LTK ligand 1)
- Vegfa (vascular endothelial growth factor A)
- Ltk (leukocyte tyrosine kinase)
- Efnb2 (ephrin B2)
- Hbegf (heparin-binding EGF-like growth factor)
- Btc (betacellulin, epidermal growth factor family member)
- Igf2 (insulin-like growth factor 2)
- Alk (anaplastic lymphoma kinase)
- Igf1 (insulin-like growth factor 1)
